# 16423051-Table2

Organism: Homo sapiens
Source: Harmonizome dataset GeneSigDB Published Gene Signatures
Set type: PubMedID
Association: gene-PubMedID associations by PubMedID of publication reporting gene signature
Measurement: association by data aggregation

Genes (37):
- ADORA3 (adenosine A3 receptor)
- AIF1 (allograft inflammatory factor 1)
- ALOX5 (arachidonate 5-lipoxygenase)
- ANXA1 (annexin A1)
- ARHGAP4 (Rho GTPase activating protein 4)
- ARHGEF3 (Rho guanine nucleotide exchange factor 3)
- ASB13 (ankyrin repeat and SOCS box containing 13)
- C1QBP (complement C1q binding protein)
- C3AR1 (complement C3a receptor 1)
- CCL4 (C-C motif chemokine ligand 4)
- CCR1 (C-C motif chemokine receptor 1)
- CD151 (CD151 molecule (Raph blood group))
- CD302 (CD302 molecule)
- CD33 (CD33 molecule)
- CD69 (CD69 molecule)
- CEBPA (CCAAT enhancer binding protein alpha)
- CITED2 (Cbp/p300 interacting transactivator with ED-rich tail 2)
- CLEC2B (C-type lectin domain family 2 member B)
- CYBB (cytochrome b-245 beta chain)
- ENG (endoglin)
- EPB41L2 (erythrocyte membrane protein band 4.1 like 2)
- FCGR2B (Fc gamma receptor IIb)
- FYB1 (FYN binding protein 1)
- HMGA1 (high mobility group AT-hook 1)
- IFI16 (interferon gamma inducible protein 16)
- IL3RA (interleukin 3 receptor subunit alpha)
- LAIR1 (leukocyte associated immunoglobulin like receptor 1)
- LST1 (leukocyte specific transcript 1)
- MAP7 (microtubule associated protein 7)
- MEF2C (myocyte enhancer factor 2C)
- MNDA (myeloid cell nuclear differentiation antigen)
- MYBL1 (MYB proto-oncogene like 1)
- NCF4 (neutrophil cytosolic factor 4)
- NFATC3 (nuclear factor of activated T cells 3)
- NFE2 (nuclear factor, erythroid 2)
- PECAM1 (platelet and endothelial cell adhesion molecule 1)
- RPS6KA1 (ribosomal protein S6 kinase A1)

Study: PMID:16423051
Link: http://genesigdb.org/genesigdb/signaturedetail.jsp?signatureId=16423051-Table2
